Organism: Danio rerio
Source: ZFIN single-gene phenotypes, by affected structure or process
Aspect: zebrafish anatomy

Genes whose perturbation gives this phenotype (11):
- pgrmc1 (progesterone receptor membrane component 1): (increased amount) pgrmc1<ecu4/ecu4> ZDB-PUB-181016-9
- amh (anti-Mullerian hormone): (decreased amount) amh<b1375/b1375> (AB) ZDB-PUB-190811-4; (increased amount) amh<b1375/b1375> (AB) ZDB-PUB-190811-4; (increased amount) amh<uc28/uc28> (AB) ZDB-PUB-190811-4; 1 more
- inha (inhibin subunit alpha): (decreased amount) inha<umo19/umo19> (AB) ZDB-PUB-201015-9
- figla (folliculogenesis specific bHLH transcription factor): (ovarian follicle development disrupted) figla<umo14/umo14> (AB) ZDB-PUB-180906-10
- star (steroidogenic acute regulatory protein): (increased amount) star<ihb350/ihb350> ZDB-PUB-190724-5
- egfra (epidermal growth factor receptor a (erythroblastic leukemia viral (v-erb-b) oncogene homolog, avian)): (increased amount) egfra<umo21/umo21> (AB) ZDB-PUB-220204-3
- dnd1 (DND microRNA-mediated repression inhibitor 1): (aplastic) WT + MO1-dnd1 ZDB-PUB-081022-39
- bmpr2b (bone morphogenetic protein receptor type 2b): (decreased diameter) bmpr2b<umo26/umo26> (AB) ZDB-PUB-201020-25
- gsdf (gonadal somatic cell derived factor): (increased amount) gsdf<b1279/b1279> (AB) ZDB-PUB-190811-4
- fshr (follicle stimulating hormone receptor): (immature) fshr<umo3/umo3> ZDB-PUB-150521-1; (decreased size) fshr<umo3/umo3> ZDB-PUB-150521-1
- pgrmc2 (progesterone receptor membrane component 2): (increased amount) pgrmc2<ecu10/ecu10> ZDB-PUB-190714-8

Further genes annotated to more specific terms (11):
- buc (bucky ball)
- dchs1b (dachsous cadherin-related 1b)
- ddx5 (DEAD-box helicase 5)
- dio2 (iodothyronine deiodinase 2)
- dmrt1 (doublesex and mab-3 related transcription factor 1)
- epg5 (ectopic P-granules 5 autophagy tethering factor)
- grip2a (glutamate receptor interacting protein 2a)
- hwa (huluwa)
- macf1a (microtubule actin crosslinking factor 1a)
- nedd8 (NEDD8 ubiquitin like modifier)
- slc39a11 (solute carrier family 39, member 11)

Phenotype: ovarian follicle stage I
Stage I follicles (less than 140 microns) contain a stage 1 oocyte and are in the primary growth stage.
Identifier: ZFA:0001263
Synonyms: ovarian follicle stage 1; previtellogenic ovarian follicle
Parent terms: is a ovarian follicle
Child terms with annotated genes: oocyte stage I (12)
